TRPM7 (transient receptor potential cation channel subfamily M member 7)
Homo sapiens, KEA3, HIPPIE library

Content: binding partners from HIPPIE

Interacting proteins (25):
- TRPM7 (transient receptor potential cation channel subfamily M member 7)
- MBP (myelin basic protein)
- LAMP1 (lysosome associated membrane protein 1)
- HDAC1 (histone deacetylase 1)
- MYH10 (myosin heavy chain 10)
- MYH14 (myosin heavy chain 14)
- PNLDC1 (PARN like ribonuclease domain containing exonuclease 1)
- TRPM6 (transient receptor potential cation channel subfamily M member 6)
- RPL27 (ribosomal protein L27)
- PLCB3 (phospholipase C beta 3)
- ANXA1 (annexin A1)
- ARL15 (ARF like GTPase 15)
- VAPA (VAMP associated protein A)
- NEURL4 (neuralized E3 ubiquitin protein ligase 4)
- MYH9 (myosin heavy chain 9)
- RAB7A (RAB7A, member RAS oncogene family)
- SNAP29 (synaptosome associated protein 29)
- TRIM25 (tripartite motif containing 25)
- TEX28 (testis expressed 28)
- TCTN3 (tectonic family member 3)
- ZACN (zinc activated ion channel)
- PLCG1 (phospholipase C gamma 1)
- PLCB2 (phospholipase C beta 2)
- EEF2 (eukaryotic translation elongation factor 2)
- PLCB1 (phospholipase C beta 1)
